Organism: Homo sapiens
Source: DISEASES (Jensen lab), knowledge channel; confidence from 1 to 5

Genes annotated directly (1):
- ITGB3 (integrin subunit beta 3): confidence 5, MedlinePlus

Genes annotated directly: confidence 5, MedlinePlus | confidence 4, UniProtKB-KW (7):
- CA2 (carbonic anhydrase 2)
- CLCN7 (Cl-/H+ antiporter 7)
- OSTM1 (osteoclastogenesis associated transmembrane protein 1)
- PLEKHM1 (pleckstrin homology and RUN domain containing M1)
- TCIRG1 (T cell immune regulator 1, ATPase H+ transporting V0 subunit a3)
- TNFRSF11A (TNF receptor superfamily member 11a)
- TNFSF11 (TNF superfamily member 11)

Genes annotated directly: confidence 4, UniProtKB-KW (5):
IKBKG, LRP5, MITF, SLC4A2, SNX10

Term: osteopetrosis
An osteosclerosis that has material basis in lack of bone resorption which results in abnormally hard and brittle bones.
Identifier: DOID:13533
Synonyms: Albers Schoenberg disease; Albers Schonberg Disease; Albers Schönberg disease; Congenital Osteopetrosis; marble bone; Marble Bone Disease
Parent terms: is a osteosclerosis
